Set: DDA1
Species: Homo sapiens
Database: Harmonizome dataset Pathway Commons Protein-Protein Interactions
Description: DET1 and DDB1 associated 1.  (NCBI Entrez Gene Database, 79016)
Link: http://www.ncbi.nlm.nih.gov/gene/79016
Set type: interacting protein
Association: protein-protein associations from low-throughput or high-throughput protein-protein interaction data
Measurement: association by data aggregation

Genes (336):
SNRNP200, RPS3, MUS81, TMED9, RPL8, KCTD3, CLPB, EWSR1, FAM151B, SHMT2, EIF3H, EIF4EBP3, SART3, ABCB10, SUPT4H1, RPS25, GTF2I, FBXO44, ARNT, KLHL9, NPM1, SLX4, GPC4, ZYG11B, AMBRA1,
H1-2, TSR1, ZRANB2, TSLIG3A, RPL18A, EIF3M, RPS11, RPS14, MAMDC2, KLHL42, SKP2, SERBP1, RPL27, MRPS28, UBR4, RPS9, DCAF17, DCAF5, COG7, DCAF12, XRCC6, UCHL3, COPS5, COPS9, ANP32A,
KLHL8, SKIC8, PRPF8, ECHS1, PWP1, USP9X, DPY19L1, UBC, ELOC, SMN2, COPS8, ANKHD1, UBA52, ASNS, DCAF16, EEF1A2, RPL24, KLHL22, CSNK2A2, RPS6, HADHB, THRAP3, CKS1B, TMED1, RPS5,
OBSL1, RPLP2, PGGT1B, CAPZA1, TMED7, NASP, PPP1CA, EME1, FBXW9, NAP1L1, CUL1, GEMIN6, UNG, TSPYL1, RPLP0, NAMPT, EIF3F, MRPS22, HSPA6, PAGE1, WARS1, GEMIN2, PHGDH, SKIC3, GEMIN7,
MYL12A, DAP3, CSNK2B, DDB1, USP7, DYNC1I2, RPL4, PABPC1, COPS2, IDH3A, RPS2, BYSL, RACK1, CHCHD2, TARS1, GTF3C3, DCAF4, NUDC, RPL27A, DPY19L3, SNRNP70, CUL3, BTBD2, SNRPD1, RPSA,
DTL, LAP3, MYH10, FNTA, TMED2, DDX21, MOGS, MAP1B, RPL28, ATG3, FARSB, RPL32, NQO2, CMAS, COPB2, TICAM2, H2BC15, TNRC6B, NEK9, LRR1, TUBA1A, RPS16, LRRC14, CAPZB, PRPF19,
TUBB, SEPTIN9, TUBG1, MATR3, DCAF10, RBBP7, CRBN, NANS, MRPL17, AGO1, GOLPH3, TMEM11, HNRNPA2B1, POLDIP2, YBEY, RPS13, COPS7B, SMURF2, CCDC47, KLHL13, RPA2, PRKDC, YBX1, ALDH7A1, WDR5,
SRM, DDX3X, ERCC4, RPS27L, DYNLL1, RCN1, RPS15A, BCLAF1, WDTC1, COPS3, DET1, COMT, HNRNPU, BTBD1, NDUFS8, S100A8, HBA2, MRPL12, EIF3I, MCM2, ERCC8, NRBF2, FBXO17, HSPA1B, COP1,
ANKRD13A, KLHL20, ADSL, WWP1, RPS12, TRIM11, HSPA8, FKBP4, ALDH9A1, PSME3, PA2G4, RPS23, RPL11, DCAF6, RPL10A, TUBB4B, EIF3A, EIF3CL, H4C6, ERCC1, CEP170, HADHA, EIF3E, POLR2C, ANP32B,
DDB2, FAF1, ERH, ETFA, CBR1, MRPS35, DDX20, GMPS, CSNK2A1, DYNLL2, AGO3, CUL5, RPL36, RBX1, RTRAF, RPS19, DCAF1, DDX1, USP34, GPS1, PPP1CC, HAT1, TOR1AIP2, AURKB, KLHL15,
DCAF15, KLHL24, DHX57, FBXO7, RPL23A, DYNC1LI1, ESD, RTCB, H2BC21, GEMIN4, RPL23, PGK1, COPS7A, LARS1, CUL4B, FBXO22, PRKAA1, ABCD3, FBXO11, USP11, MTCH2, DYNC1H1, UBB, RPL30, SHKBP1,
SLX4IP, WWP2, SET, RPL18, YBX3, ANKFY1, UBR5, ACBD5, RPS20, KDM1A, H1-3, RPS4X, NEDD4L, BTBD9, RPL14, ATG4B, ITCH, RPL22, PPP1CB, UBE2O, TCEAL1, EIF5, FEM1B, TRPC4AP, TMED10,
AGPS, MRPS23, SLC25A4, AURKA, RPL7, CAND1, COPS4, TMEM160, RPL10, COG5, RPL31, HNRNPM, TULP3, RPL29, DCAF11, POLR2H, RPL6, SAMHD1, ALYREF, C1QBP, UBE2E3, SMAD6, COPA, COPS6, CUL4A,
CUL2, NEDD8, HNRNPAB, RPS8, H2AJ, ANKRD17, ELAVL1, HNRNPA1, DDX5, DCAF8, LTA4H
